tubulin-glutamic acid ligase activity
Sus scrofa, Gene Ontology annotations

Catalysis of the posttranslational transfer of one or more glutamate residues to the gamma-carboxyl group(s) of one or more specific glutamate residues on a tubulin molecule.

Identifier: GO:0070740
Synonyms: tubulin glutamylase activity; tubulin-glutamate ligase activity
Parent terms: is a protein-glutamic acid ligase activity
Aspect: molecular function
Evidence codes: IBA biological aspect of ancestor; IEA electronic annotation

Genes annotated directly (4):
- TPGS1 (tubulin polyglutamylase complex subunit 1): enables, IBA
- TTLL11 (tubulin tyrosine ligase like 11): enables, IBA
- TTLL13 (tubulin tyrosine ligase like 13): enables, IEA
- TTLL5 (tubulin tyrosine ligase like 5): enables, IBA

Genes annotated directly: enables, IBA; IEA (5):
- TTLL6 (tubulin tyrosine ligase like 6)
- TTLL1 (TTL family tubulin polyglutamylase complex subunit L1)
- TTLL9 (tubulin tyrosine ligase like 9)
- TTLL4 (tubulin tyrosine ligase like 4)
- TTLL7 (tubulin tyrosine ligase like 7)
